caffeine oxidase activity
Mus musculus, Gene Ontology annotations

Catalysis of the reaction: caffeine + O2 + 2 H+ + 2 e- = 1,3,7-trimethyluric acid + H2O.

Identifier: GO:0034875
Parent terms: is a oxidoreductase activity, acting on CH or CH2 groups, quinone or similar compound as acceptor
Aspect: molecular function
Evidence codes: IEA electronic annotation; ISO sequence orthology

Genes annotated directly (1):
- Cyp1a2 (cytochrome P450, family 1, subfamily a, polypeptide 2): enables, IEA; ISO

Genes annotated directly: enables, ISO (13):
Cyp3a13, Cyp2c37, Cyp2c54, Cyp2c39, Cyp2c40, Cyp2c67, Cyp2c38, Cyp2c29, Cyp2c66, Cyp2c69, Cyp2c65, Cyp2c50, Cyp2c68
